Therapeutic Target Database, literature-reported target

Drugs by highest clinical status
Investigative: 2,4-epi-neodysiherbaine (antagonist); domoic acid (agonist); dysiherbaine (agonist); SYM2081 (agonist); [3H]kainate (agonist)

Function: L-glutamate acts as an excitatory neurotransmitter at many synapses in the central nervous system. Binding of the excitatory neurotransmitter L-glutamate induces a conformation change, leading to the opening of the cation channel, and thereby converts the chemical signal to an electrical impulse. The receptor then desensitizes rapidly and enters a transient inactive state, characterized by the presence of bound agonist. May be involved in the transmission of light information from the retina to the hypothalamus. Modulates cell surface expression of NETO2. Ionotropic glutamate receptor.
Class: Glutamate-gated ion channel
Synonyms: Glutamate receptor ionotropic, kainate 2; Glutamate receptor 6; GluR6; GluR-6; GluK2; Excitatory amino acid receptor 4; EAA4
Gene: GRIK2
Target: Glutamate receptor ionotropic kainate 2 (GRIK2)
